Organism: Homo sapiens
Source: miEAA, miRTarBase mature

microRNAs (11):
hsa-miR-192-5p, hsa-miR-124-3p, hsa-miR-199a-5p, hsa-miR-19a-3p, hsa-miR-186-5p, hsa-miR-215-5p, hsa-miR-199a-3p, hsa-miR-1-3p, hsa-miR-423-3p, hsa-miR-615-3p, hsa-miR-19b-3p

microRNA set: SMARCA2
